# LERCANIDIPINE

Organism: Homo sapiens
Source: Probes & Drugs

Targets (18):
- CACNG1 (calcium voltage-gated channel auxiliary subunit gamma 1): inhibitor
- MTOR (mechanistic target of rapamycin kinase): cellular pActivity 4.63
- CACNA1S (calcium voltage-gated channel subunit alpha1 S): blocker; drug target
- NR1I2 (nuclear receptor subfamily 1 group I member 2): biochemical pActivity 6.3
- CACNA2D1 (calcium voltage-gated channel auxiliary subunit alpha2delta 1): blocker
- CNR1 (cannabinoid receptor 1): biochemical pActivity 5.18
- CACNA1C (calcium voltage-gated channel subunit alpha1 C): biochemical pActivity 7.34
- OPRK1 (opioid receptor kappa 1): biochemical pActivity 5.42
- PDE3A (phosphodiesterase 3A): biochemical pActivity 4.6
- PTGS1 (prostaglandin-endoperoxide synthase 1): biochemical pActivity 4.73
- ADORA3 (adenosine A3 receptor): biochemical pActivity 5.06
- SLC6A3 (solute carrier family 6 member 3): biochemical pActivity 4.45
- ADRA1A (adrenoceptor alpha 1A): biochemical pActivity 5.24
- MLNR (motilin receptor): biochemical pActivity 4.9
- RORC (RAR related orphan receptor C): biochemical pActivity 4.78
- HRH1 (histamine receptor H1): biochemical pActivity 5.19
- CACNA1D (calcium voltage-gated channel subunit alpha1 D): blocker; drug target
- CACNA1F (calcium voltage-gated channel subunit alpha1 F): blocker; drug target
